BCL2
Homo sapiens, miEAA, NPInter precursor

microRNAs (3):
- hsa-mir-30c-1
- hsa-mir-150
- hsa-mir-448
